gga-miR-1806
Gallus gallus, miRDB v6.0

Method: targets predicted by MirTarget, scored from 50 to 100; a score above 80 is most likely real

Predicted targets, score 80 to 90 (60):
- ADAMTS1 (ADAM metallopeptidase with thrombospondin type 1 motif 1)
- BCL2 (BCL2 apoptosis regulator)
- BRPF3 (bromodomain and PHD finger containing 3)
- C11orf58 (C11orf58 homolog)
- CASP2 (caspase 2)
- CCNE2 (cyclin E2)
- CD81 (CD81 molecule)
- CDC42SE2 (CDC42 small effector 2)
- CHIR1AB17 (cluster homolog of immunoglobulin like receptor 1AB 17)
- COMMD10 (COMM domain containing 10)
- CREBRF (CREB3 regulatory factor)
- CTXN2 (cortexin 2)
- DDX3X (DEAD-box helicase 3X)
- DEGS2 (delta 4-desaturase, sphingolipid 2)
- DESI2 (desumoylating isopeptidase 2)
- DRAXIN (dorsal inhibitory axon guidance protein)
- EIF4H (eukaryotic translation initiation factor 4H)
- FAM78B (family with sequence similarity 78 member B)
- FARP2 (FERM, ARH/RhoGEF and pleckstrin domain protein 2)
- FAT3 (FAT atypical cadherin 3)
- FOPNL (FGFR1OP N-terminal like)
- GABRA3 (gamma-aminobutyric acid type A receptor alpha3 subunit)
- GRTP1 (growth hormone regulated TBC protein 1)
- GTPBP2 (GTP binding protein 2)
- HPGD (hydroxyprostaglandin dehydrogenase 15-(NAD))
- KCNH5 (potassium voltage-gated channel subfamily H member 5)
- KLHDC10 (kelch domain containing 10)
- LEMD3 (LEM domain containing 3)
- LLGL1 (LLGL1, scribble cell polarity complex component)
- LNPEP (leucyl and cystinyl aminopeptidase)
- LYPLA1 (lysophospholipase 1)
- NARF (nuclear prelamin A recognition factor)
- NAV3 (neuron navigator 3)
- NOD1 (nucleotide binding oligomerization domain containing 1)
- NUP155 (nucleoporin 155)
- PAXBP1 (PAX3 and PAX7 binding protein 1)
- PDE3A (phosphodiesterase 3A)
- PFKFB4 (6-phosphofructo-2-kinase/fructose-2,6-biphosphatase 4)
- PHLPP1 (PH domain and leucine rich repeat protein phosphatase 1)
- PIK3R5 (phosphoinositide-3-kinase regulatory subunit 5)
- PPP1R12A (protein phosphatase 1 regulatory subunit 12A)
- PRICKLE4 (prickle planar cell polarity protein 4)
- PTPN14 (protein tyrosine phosphatase non-receptor type 14)
- PTPN6 (protein tyrosine phosphatase non-receptor type 6)
- RFLNA (refilin A)
- SEPHS1 (selenophosphate synthetase 1)
- SLC22A23 (solute carrier family 22 member 23)
- SLC35B2 (solute carrier family 35 member B2)
- SLC38A6 (solute carrier family 38 member 6)
- SSBP2 (single stranded DNA binding protein 2)
- SSR1 (signal sequence receptor subunit 1)
- TAF8 (TATA-box binding protein associated factor 8)
- TBCD (tubulin folding cofactor D)
- TRAM2 (translocation associated membrane protein 2)
- TRIO (trio Rho guanine nucleotide exchange factor)
- TTYH1 (tweety family member 1)
- VGLL4 (vestigial like family member 4)
- WBSCR17 (Williams-Beuren syndrome chromosome region 17)
- ZBTB20 (zinc finger and BTB domain containing 20)
- ZNF592 (zinc finger protein 592)

Predicted targets, score 90 to 100 (30):
- PAK3 (p21 (RAC1) activated kinase 3)
- AMOTL2 (angiomotin like 2)
- RAB11B (RAB11B, member RAS oncogene family)
- SH3BGRL3 (SH3 domain binding glutamate rich protein like 3)
- IQSEC3 (IQ motif and Sec7 domain 3)
- SP8 (Sp8 transcription factor)
- LIMK2 (LIM domain kinase 2)
- SOGA1 (suppressor of glucose, autophagy associated 1)
- USP41 (ubiquitin specific peptidase 41)
- RC3H2 (ring finger and CCCH-type domains 2)
- B4GALNT3 (beta-1,4-N-acetyl-galactosaminyltransferase 3)
- NR6A1 (nuclear receptor subfamily 6 group A member 1)
- LGR4 (leucine rich repeat containing G protein-coupled receptor 4)
- KRT7 (keratin 7)
- XKR6 (XK related 6)
- CBP2J1 (corneous beta protein family 2 subfamily J member 1)
- PPP1R19L (protein phosphatase 1 regulatory subunit 9 like)
- YWHAQ (tyrosine 3-monooxygenase/tryptophan 5-monooxygenase activation protein theta)
- SNAP47 (synaptosomal associated protein 47)
- TRAF5 (TNF receptor associated factor 5)
- SERPINH1 (serpin family H member 1)
- SLC43A2 (solute carrier family 43 member 2)
- CCNF (cyclin F)
- TXLNA (taxilin alpha)
- TOM1L2 (target of myb1 like 2 membrane trafficking protein)
- MICALL1 (MICAL like 1)
- L3MBTL4 (l(3)mbt-like 4 (Drosophila))
- SNAI2 (snail family transcriptional repressor 2)
- SNAPC5 (small nuclear RNA activating complex polypeptide 5)
- FBXO11 (F-box protein 11)

Transcript models since retired from RefSeq, score 80 or more (54):
- XM_003642397
- XM_004949410
- XM_015280966
- XM_015280560
- XM_015294576
- XM_015279013
- XM_004947708
- XM_015295378
- XM_015295808
- XM_015280478
- XM_015295822
- XM_015276239
- XM_015275556
- NM_204666
- XM_015279932
- XM_015280562
- XM_015295800
- XM_004944391
- XM_015295814
- XM_015279849
- XM_015281573
- XM_015295406
- XM_015295825
- XM_015283781
- XM_015280559
- XM_015288391
- XM_417096
- XM_015279842
- XM_015280618
- XM_015279853
- XM_015292803
- XM_015279946
- XM_015299941
- XM_015278535
- XM_001233622
- XM_015281742
- XM_015280558
- XM_015282693
- XM_015280557
- XM_015283710
- XM_015279733
- XM_015295405
- XM_015294575
- XM_015276011
- XM_015280967
- XM_015279861
- XM_015285612
- XM_015292804
- XM_015272569
- XM_015280479
- XM_015291850
- XM_015281593
- XM_015287387
- XM_015297746
